Organism: Rattus norvegicus
Source: Gene Ontology annotations
Aspect: molecular function
Evidence codes: IBA biological aspect of ancestor; IDA direct assay; IEA electronic annotation; IPI physical interaction; TAS traceable author statement

Genes annotated directly (4):
- Homer1 (homer scaffold protein 1): enables, IDA PMID:15691715; IPI with Grm5 PMID:15758184; IEA; IBA
- Homer3 (homer scaffold protein 3): enables, IEA; IBA
- Homer2 (homer scaffold protein 2): enables, IPI with Grm5 PMID:15758184; IEA; IBA
- Pick1 (protein interacting with PRKCA 1): enables, IPI with Grm7 PMID:11007882; TAS PMID:15774468

Further genes annotated to more specific terms (12):
AABR07013776.1, Adora2a, Cabp1, Calm1, Calm2, Calm3, Dnm3, Esr1, Fyn, Necab2, Nherf1, Prnp

GO term: G protein-coupled glutamate receptor binding
Binding to a G protein-coupled glutamate receptor (a metabotropic glutamate receptor).
Identifier: GO:0035256
Synonyms: G-protein coupled glutamate receptor binding; metabotropic glutamate receptor binding
Parent terms: is a G protein-coupled receptor binding; is a glutamate receptor binding
Child terms with annotated genes: type 1 metabotropic glutamate receptor binding (2); type 2 metabotropic glutamate receptor binding (1); type 3 metabotropic glutamate receptor binding (6); type 5 metabotropic glutamate receptor binding (6)
